NCIH1792 LUNG TenPx14
Homo sapiens, Enrichr library CCLE Proteomics 2020

Set type: proteins with high abundance in a cell line or tissue by mass spectrometry
Resource: https://portals.broadinstitute.org/ccle

Genes (645):
CXCL5, POLG, ITPR2, GALNT10, COL1A1, ALAS1, NECTIN3, PEAK1, NDUFB2, CCDC175, RAPGEF2, SPATA20, ACAT1, RCC1L, BCLAF3, SLC25A3, DHX57, PCDHB10, NIPA1, ALDH1A3, PLXNA2, SLC6A15, PITRM1, MIOS, CASP4,
ALDH1L2, CMTM4, LONP1, MRM2, CD55, ZNF12, DECR1, SNTB2, MACF1, MRPS17, NACAD, SEC11C, ACAA1, PMF1, TMEM267, C1R, ARL15, MGARP, PLEKHM3, MTCL3, INSM1, FTSJ3, SH3BP4, WIPF1, METTL15,
PDGFRA, HECW2, ERGIC3, FECH, ZNF512B, LRFN4, SDHB, EDAR, SLC25A17, SNTB1, PEX6, GYPC, LAMA2, CARD14, ATAD3A, NDUFC2, MBD6, NDUFC1, PIP4K2C, COQ3, NDUFV1, MRPL40, DOCK10, STXBP4, NDUFS2,
PLXNA1, SDHAF4, ARL4A, ADCY9, SDHC, RAP1B, MTRFR, DHODH, SSBP1, PAQR3, TMEM161A, ZNF66, DEPTOR, TNFRSF8, SLC39A11, RAB5A, ATF7, SMAD3, PCOLCE2, HTRA1, METTL8, HLA-A, SERPINB8, CSNK1G3, LPXN,
PDK3, WIPF3, FKBP11, RDH13, CCDC138, OXA1L, PORCN, MRPS30, EVI2B, MDH2, NR0B1, SLC9A7, CDNF, EFCAB7, ME1, CA9, ZNF276, CTBS, PIEZO1, TTC7B, LTBR, ACAD11, MRPL21, C22orf39, NDUFA7,
ABCA1, MT-ND3, MRPL58, TOMM40, TMEM143, SAMM50, ZDHHC14, GNA13, NDUFB9, MRPL16, USE1, YIF1B, WDR59, S100A10, F10, SIGMAR1, HACL1, AGPAT3, SYT1, POLG2, POLRMT, GPR143, FAM234B, ZNF22, DIXDC1,
ECHDC1, EDIL3, NME6, TEP1, FBN1, TSPYL1, MAGEB2, NRCAM, ZNF33A, MCUB, DHRS3, UQCC1, NDUFA9, TOX2, PDE3B, WDR24, ACOX3, PLAT, LYRM1, PEX16, CCPG1, FKTN, RPUSD3, ATP5F1E, FAHD2A,
RBM28, SERPINE2, NUDT19, CGREF1, MLYCD, FGFRL1, TDRD12, ME3, LTBP3, CYP27A1, KCNN4, ETV6, UQCRFS1, ACOT9, TAF1A, BCS1L, TIMM29, TIMM10, DTWD1, ALDH4A1, DLST, PHB1, ADAMTS12, MRPL46, PTGIS,
NDUFB7, GNA12, ANPEP, SUPT16H, TCTN1, ATP13A1, COQ6, TCHP, BOK, TMEM106B, PTP4A3, EXOG, LOX, GCAT, DTNA, STXBP5, SLC22A3, IGFBPL1, STARD9, GAA, ATPSCKMT, DACH2, ANAPC4, HCCS, FMNL2,
GLB1, SLC25A21, L3HYPDH, MICALL2, BUD23, ZNF566, HMOX1, CTSZ, RPP38, RAB27B, TARBP2, PTGES2, PNPT1, CLDN11, MRPL4, DPP7, BCL3, ACOT1, NIPAL1, L2HGDH, PHB2, GNB4, MRPL35, ARF6, LTBP2,
EML3, MTRES1, DNTTIP1, DNAAF5, ACAD8, PALM2AKAP2, ENPP1, RNF34, CHPT1, SLC6A6, ADAMTS3, ALDH3B1, METTL17, SEC61A2, RFNG, SNED1, SUCLG2, VSTM2L, CCDC61, DIPK1A, SLC14A1, KCTD1, DPY19L3, DLD, TSNARE1,
LVRN, PTGR3, HHIP, CALCOCO1, MYD88, SYNE3, MRPL53, VAMP5, ITGA4, ACSF3, SLC25A19, IFI16, SUPV3L1, BAP1, GNPTAB, ISOC2, ATP9B, MECR, ABCB8, MICAL2, COCH, TIGD1, TMEM92, BCAT2, VPS54,
GLB1L3, EXD2, CCDC102B, SYNJ2, FASTK, ATXN1, MIS12, HIPK3, TAOK3, MRC2, ITPR1, LYRM9, RTN1, LARS2, RMDN3, COX19, GPRIN2, MSL2, MTG2, LACTB, ACAA2, NGDN, GPD1L, KTN1, GREB1L,
ITGA2, RXYLT1, OXNAD1, ANKH, NUBPL, MRPL34, EFEMP1, CHST7, MTFMT, PIEZO2, TMEM231, MRPL18, SCP2, SFXN4, PRORP, CABLES1, C15orf61, STON1, PEX1, NDUFAF2, MT-ND4, ANXA10, NAGPA, ATP5MK, TIMM9,
VEGFC, MTPAP, GUSB, SFXN3, EMP3, PIGN, ACTN4, THSD7A, MRPL48, PITPNM1, NTN4, FRMD3, DNHD1, MRPL13, SNAP23, ITGBL1, HIBADH, ATP8B1, CD99L2, ALDH3A1, FSTL3, ZBTB1, CHLSN, TK2, ARSG,
LTBP4, BOLA3, PTPRK, PAPOLG, SDK1, MMP14, NDUFB4, TCEA2, SEMA6B, SPTBN2, PLEKHG5, IL13RA2, THSD4, PEX26, HK1, GLUD2, MGST1, SCFD2, RAB1A, MTX1, RFTN1, ETFB, MRPL28, SLC30A9, G6PD,
FHL2, ABCC8, NPC1, GLI1, H2AC18, DTX3, ACADSB, TOMM6, NUS1, PPP1CA, FAHD2B, CHCHD5, TSEN2, ICAM2, CDKN2A, CTSO, RNF145, EHD4, ARHGEF3, MRPL33, RBFA, ZNF658, PIGX, LHFPL2, NMT2,
ALG10, CBX6, SEMA3D, PRDM16, ELFN2, MAP3K5, PUS10, PRKCE, SCAND1, RAB22A, SYNGR1, MRPL15, CCNY, INPP5E, ITPKA, POLR1E, SDR39U1, TMEM184B, SOCS6, LYPLAL1, ECH1, ABCG2, POMGNT2, RFLNA, CYCS,
ACOT13, NDUFA13, EYA1, LIMCH1, TSPAN31, OAS1, MRPL37, ACAD10, TYMP, DDIT3, SSRP1, AUH, NDUFS8, SLC25A10, TUSC1, MBLAC2, NDUFA10, PTRH1, NID2, FOXRED1, CISD3, NSMF, NDUFS1, RASSF8, VRK2,
ATAD3C, CPVL, ANGPTL2, GDPD1, TOP2B, ITGB3, TRIAP1, MTHFS, SPCS3, SIPA1L1, OPHN1, SEMA3E, ITGB5, TSFM, ZBTB38, WDR4, ISCA1, MTHFD2L, ASPHD2, EPS8, TIMM21, ABHD4, HEXA, FIS1, SEL1L3,
CDK4, MCEE, RAB27A, SIAE, MRPL3, SLC6A8, RDH10, TRIM56, HPCAL1, USP34, PRRG1, ADCY3, NDUFV2, GATA6, CD109, IL15RA, FOXG1, TGM2, ZNF92, KCTD16, ANTXR1, RNF213, NDUFS3, CARD19, ETFDH,
CDH2, CHCHD6, TOMM22, DOCK5, KNDC1, SLC18B1, LTBP1, MT-CYB, PEX3, GNPAT, ETFA, WDR48, GLIPR1, M6PR, TRPC4AP, COL4A6, MRPL17, SLC4A7, FYCO1, PPA2, NDUFS5, MSRB2, PDP1, NEFM, NUDT8,
FAM194C, IVD, ACP6, ME2, PITPNM2, SDHD, NR1D1, TAMM41, HRH1, KDM2A, RAP1A, MIGA1, ATP5MG, COL5A3, CHCHD3, GALNT14, CHCHD4, PTX3, EBNA1BP2, PIGB, PVR, ZNF653, OSMR, THNSL1, AKR1D1,
AADAT, AFAP1, COX11, SRPX2, MAFG, KYNU, AGK, ABITRAM, POP7, COA8, SPAG16, LAMA4, MRPL38, CA12, MOCOS, CLEC2B, MRPL30, B4GALNT1, MRPL2, HSD17B4, PDPR, FBN2, LYST, NDUFA12, PEX11A,
CASP5, RTN4IP1, GATAD1, REPS2, NDUFS6, PHYH, NDUFB8, IMMT, ABLIM3, LPCAT4, LOXL4, MAN2A2, MRPL22, TOPORS, HDDC3, MTX2, PROCR, FAM177A1, AASS, XPNPEP3, EFR3A, SPRED1, EPDR1, MAN1A1, SLC41A2,
PRDX3, MRPL23, ITGA11, TIMM50, MMP2, FAH, TMX3, ABCC3, CPNE7, OXSM, MRPL52, OXLD1, CCDC66, HEATR5A, MID2, RFFL, ABCC1, WWC3, ANTXR2, SRC
